Set: Adult-onset citrullinemia type II
Species: Homo sapiens
Database: Enrichr library Rare Diseases AutoRIF Gene Lists
Set type: genes associated with a disease
Resource: https://amp.pharm.mssm.edu/geneshot/

Genes (21):
AFP, ASL, ASS1, BAX, C2, CASP3, CD36, CRP, ENDOU, FAH, GAN, GPD2, NMS, NOTO, SLC25A12, SLC25A13, SLC25A15, SLC25A2, SLC7A13, SPINK1, TG
